Set: toxicity
Species: Homo sapiens
Database: Harmonizome dataset GeneRIF Biological Term Annotations
Set type: biological term
Association: gene-biological term associations from literature-supported statements describing functions of genes
Measurement: association by literature curation

Genes (313):
A2M, ABCB1, ABCB11, ABCC1, ABCC11, ABCC2, ABCC3, ABCC4, ABCC5, ABCC6, ABCG2, ACO2, ADIPOR1, AGER, AHR, AKT1, ALAD, ALS2, ANXA5, APCS, APEX1, APOA1, APOE, APP, AR,
ARFIP2, ARID5B, AS3MT, ATF4, ATF6, ATG5, ATM, ATN1, ATP13A2, ATP2C1, ATXN1, ATXN3, ATXN7, BAAT, BAK1, BASP1, BCHE, BCL2, BDNF, BIRC5, BLMH, BMP7, C9orf72, CACUL1, CAPN3,
CASP10, CASP3, CASP8, CAT, CBR1, CCND1, CD163, CD24, CD36, CD4, CD40LG, CD74, CD83, CD8A, CDA, CDK5, CDKN1A, CHEK1, CHEK2, CHMP2B, CHRNA3, CHRNA7, CLU, COMT, CRP,
CSNK2B, CTNNB1, CTSB, CTSL, CTSZ, CXADR, CXCL8, CXCR4, CYP1A1, CYP1A2, CYP2A6, CYP2B6, CYP2C19, CYP2C8, CYP2C9, CYP2D6, CYP2E1, CYP3A4, CYP3A5, DCK, DCLRE1C, DDIT4, DGKE, DHCR24, DHODH,
DNAJB6, DNAJB8, DNM1, DPYD, DPYS, DTL, DUX4L1, EGFR, EIF2S1, EIF3J, ENOSF1, EPO, ERBB2, ERCC1, ERCC2, EWSR1, F3, FANCD2, FAS, FCGR2A, FCGR3A, FGF4, FKBP4, FLVCR1, FPGS,
FUS, FXN, GCDH, GDF15, GFM2, GGH, GPR37, GPX1, GSTA1, GSTM1, GSTO2, GSTP1, GSTT1, HACE1, HAMP, HBEGF, HDAC9, HLA-DPB1, HLA-DRB1, HMOX1, HP, HRAS, HSD17B10, HSF1, HSPA1A,
HSPB1, HSPD1, HTT, IAPP, IDH1, IFNG, IGF1, IL2, IL24, IL6, IMPDH1, IMPDH2, INS, INSR, ITM2B, ITPA, JPH3, JUN, KCNB1, KCNH1, KCNH2, KRAS, LCN2, LIG3, LRP1,
LRRK2, MAPK1, MAPK3, MAPK8, MAPKAPK2, MAPT, MARCHF5, MCL1, MCOLN1, MDK, MFN1, MFN2, MGP, MIR146A, MIR196A2, MIR34A, MMP2, MPO, MT1A, MT2A, MTHFD1, MTHFR, MUC16, NAT1, NAT2,
NEWENTRY, NFE2L2, NFKB1, NME1, NOS3, NPTX1, NPTX2, NPTXR, NQO1, NQO2, NR1I2, NR3C1, OGG1, OPRM1, ORAI1, PABPN1, PACSIN2, PAK1, PARK7, PARP1, PCNA, PFN1, PIKFYVE, POLG, PON1,
POU5F1, PRKDC, PRKN, PRNP, PROC, PSEN1, PTGIS, PTGS2, RASSF1, RFC1, RHOA, RNF19A, RRM1, SCG2, SCP2, SELENOP, SEPTIN5, SERPINA1, SESN2, SFTPA1, SGK1, SIRT1, SIRT2, SLC18A2, SLC19A1,
SLC22A1, SLC22A2, SLC22A6, SLC22A8, SLC25A13, SLC29A1, SLC2A1, SLC2A2, SLC30A10, SLC31A1, SLC40A1, SLC47A1, SLC6A3, SLC6A5, SLC7A11, SLCO2B1, SNCA, SNCAIP, SOD1, SOD2, SPAST, SPP1, SPRN, SQSTM1, STIM1,
STK17A, STUB1, TARDBP, TBP, TDG, TF, TGFB1, THBD, TLR3, TNF, TNFRSF10A, TNFRSF10B, TP53, TPMT, TRAP1, TRIP10, TRPV4, TSPO, TTR, TYMS, UGT1A1, UGT1A7, UGT1A9, UGT2B15, UMPS,
UNG, UPB1, UPF1, VDR, VEGFA, VKORC1, WRN, XPO1, XRCC1, XRCC3, ZC3H14, ZFAND2B, ZMPSTE24
